Organism: Mus musculus
Source: Mouse Genome Informatics, Mammalian Phenotype annotations of single-gene genotypes

Genes whose perturbation gives this phenotype (7):
- Fgfr1 (fibroblast growth factor receptor 1): Fgfr1<tm2Jrt>/Fgfr1<tm2Jrt> PMID:12514106
- Pitx1 (paired-like homeodomain transcription factor 1): Pitx1<tm1Jdr>/Pitx1<tm1Jdr> PMID:10101115
- Prrx1 (paired related homeobox 1): Prrx1<tm1Tex>/Prrx1<tm1Tex> PMID:7758948
- Nkx3-2 (NK3 homeobox 2): Nkx3-2<tm1Bobh>/Nkx3-2<tm1Bobh> PMID:14973294
- Ednra (endothelin receptor type A): Ednra<tm1Ywa>/Ednra<tm1Ywa> PMID:15306564; Ednra<tm1Hku>/Ednra<tm1Hku> PMID:18199583; Ednra<tm7(Hand2)Hku>/Ednra<+> PMID:19017795
- Gas1 (growth arrest specific 1): Gas1<tm1Fan>/Gas1<tm1Fan> PMID:17525797
- Tbx1 (T-box 1): Tbx1<tm1.1Dsr>/Tbx1<tm1.1Dsr> PMID:25209980

Phenotype: absent gonial bone
absence of the investing bone that normally lies on the surface of the malleus
Identifier: MP:0008381
Synonyms: absent gonium
Parent terms: is a decreased middle ear ossicle number; is a abnormal gonial bone morphology
